Organism: Homo sapiens
Source: DSigDB
Evidence: approved drug, ChEMBL activity

Targets (4):
- BAZ2B (bromodomain adjacent to zinc finger domain 2B): Potency 44668.4 nM; Potency 39810.7 nM
- EHMT2 (euchromatic histone lysine methyltransferase 2): Potency 1584.9 nM
- KDM4A (lysine demethylase 4A): Potency 15848.9 nM
- KDM4E (lysine demethylase 4E): Potency 7943.3 nM; Potency 8912.5 nM

Compound: deferiprone
